Organism: Xenopus tropicalis
Source: Alliance of Genome Resources curated wild-type expression

Genes expressed here (80):
- runx1 (RUNX family transcription factor 1): (NF stage 26 to 35/36, RNA in situ) PMID:23873372
- unc45b (unc-45 myosin chaperone B): (NF stage 40 to 46, RNA in situ) PMID:20637071; (NF stage 40, RNA in situ) PMID:20637071; 1 more
- lmo2 (LIM domain only 2): (NF stage 25 to 35/36, RNA in situ) PMID:23873372
- me3 (malic enzyme 3, NADP(+)-dependent, mitochondrial): (NF stage 49 to 55, RNA in situ) PMID:22085734
- lep (leptin): (NF stage 49 to 53, RNA in situ) PMID:22085734
- hamp2 (hepcidin antimicrobial peptide 2): (adult frog stage, RNA in situ) PMID:18817857
- epha4 (EPH receptor A4): (NF stage 35 and 36, RNA in situ) PMID:21726669
- cdh5 (cadherin 5): (NF stage 27 to 37/38, RNA in situ) PMID:24860995; (NF stage 35 and 36, RNA in situ) PMID:24860995; 2 more
- unc13b (unc-13 homolog B): (NF stage 26, RNA in situ) PMID:15763210
- snrpd1 (small nuclear ribonucleoprotein D1 polypeptide): (NF stage 32, RNA in situ) PMID:18472403
- rps19 (ribosomal protein S19): (NF stage 28 to 29/30, RNA in situ) PMID:27784267; (NF stage 28, RNA in situ) PMID:27784267
- nadk (NAD kinase): (NF stage 49 to 55, RNA in situ) PMID:22085734
- kcnh6 (potassium channel, voltage gated eag related subfamily H, member 6): (NF stage 28, RNA in situ) PMID:36335122
- srd5a3 (steroid 5 alpha-reductase 3): (NF stage 25, RNA in situ) PMID:27373510; (NF stage 33 and 34, RNA in situ) PMID:27373510; 1 more
- tbx20 (T-box 20): (NF stage 35 and 36 to 40, RNA in situ) PMID:16477648; (NF stage 25, RNA in situ) PMID:16477648; 3 more
- sox7 (SRY-box 7): (NF stage 20 to 33/34, RNA in situ) PMID:18472403
- myl2 (myosin light chain 2): (NF stage 35 and 36 to 37/38, RNA in situ) PMID:18662378
- g6pd (glucose-6-phosphate dehydrogenase): (NF stage 49 to 55, RNA in situ) PMID:22085734
- nog2 (noggin 2): (NF stage 32, RNA in situ) PMID:15567718; (NF stage 35 and 36, RNA in situ) PMID:15567718; 1 more
- hbz (hemoglobin subunit zeta): (NF stage 39, RNA in situ) PMID:22275214; (NF stage 35 and 36, RNA in situ) PMID:22275214
- akr1d1 (aldo-keto reductase family 1, member D1): (NF stage 31 to 41, RNA in situ) PMID:27373510; (NF stage 25, RNA in situ) PMID:27373510
- fgf8 (fibroblast growth factor 8): (NF stage 40, RNA in situ) PMID:19322767; (NF stage 28 to 35/36, RNA in situ) PMID:19322767
- fli1 (Fli-1 proto-oncogene, ETS transcription factor): (NF stage 37 and 38, RNA in situ) PMID:19123129; (NF stage 35 and 36, RNA in situ) PMID:23873372
- col2a1 (collagen, type II, alpha 1): (NF stage 28, RNA in situ) PMID:26774488
- kdr (kinase insert domain receptor): (NF stage 25, RNA in situ) PMID:19272373
- gata2 (GATA binding protein 2): (NF stage 26 to 35/36, RNA in situ) PMID:23873372
- gnai2 (guanine nucleotide binding protein (G protein), alpha inhibiting activity polypeptide 2): (NF stage 27 to 33/34, RNA in situ) PMID:27613600; (NF stage 33 and 34, RNA in situ) PMID:27613600
- hamp (hepcidin 1): (adult frog stage, RNA in situ) PMID:18817857
- dlg5 (discs large homolog 5): (NF stage 35 and 36, RNA in situ) PMID:32631816
- idh1 (isocitrate dehydrogenase 1 (NADP+)): (NF stage 49 to 55, RNA in situ) PMID:22085734
- hba1 (hemoglobin subunit alpha 1): (NF stage 40, RNA in situ) PMID:23873372
- dyrk1a (dual specificity tyrosine-(Y)-phosphorylation regulated kinase 1A): (NF stage 35 and 36, RNA in situ) PMID:32467234; (NF stage 32, RNA in situ) PMID:32467234
- szl (sizzled): (NF stage 25, RNA in situ) PMID:16321373; (NF stage 19, RNA in situ) PMID:16321373
- tcf3 (transcription factor 3): (NF stage 29 and 30, RNA in situ) PMID:15763210
- erg (v-ets avian erythroblastosis virus E26 oncogene homolog): (NF stage 28, RNA in situ) PMID:19272373
- isl1 (ISL LIM homeobox 1): (NF stage 28, RNA in situ) PMID:20206618
- yap1 (Yes associated protein 1): (NF stage 35 and 36, RNA in situ) PMID:20979024
- wwtr1 (WW domain containing transcription regulator 1): (NF stage 20, RNA in situ) PMID:20979024; (NF stage 40, RNA in situ) PMID:20979024; 2 more
- tgfbr2 (transforming growth factor beta receptor 2): (NF stage 26 to 29/30, RNA in situ) PMID:21282601; (NF stage 33 and 34 to 35/36, RNA in situ) PMID:21282601
- gxylt1 (glucoside xylosyltransferase 1): (NF stage 39, RNA in situ) PMID:22275214
- stk17a (serine/threonine kinase 17a): (NF stage 28, RNA in situ) PMID:15763209
- rspo3 (R-spondin 3): (NF stage 32, RNA in situ) PMID:20805504
- nkx2-5 (NK2 homeobox 5): (NF stage 40, RNA in situ) PMID:25756904; (NF stage 37 and 38, RNA in situ) PMID:30337486; 1 more
- hand1 (heart and neural crest derivatives expressed 1): (NF stage 28, RNA in situ) PMID:28359808; (NF stage 29 and 30, RNA in situ) PMID:15763210
- tcf7 (transcription factor 7): (NF stage 24, RNA in situ) PMID:12711535; (NF stage 32, RNA in situ) PMID:12711535
- bmp2 (bone morphogenetic protein 2): (NF stage 18, RNA in situ) PMID:11677055; (NF stage 28 to 29/30, RNA in situ) PMID:11677055; 3 more
- sulf1 (sulfatase 1): (NF stage 28 to 29/30, RNA in situ) PMID:20206618; (NF stage 32, RNA in situ) PMID:18617162; 1 more
- lrrc8a (leucine rich repeat containing 8 VRAC subunit A): (NF stage 33 and 34 to 35/36, RNA in situ) PMID:21282601
- ndrg4 (NDRG family member 4): (NF stage 28, RNA in situ) PMID:26864492
- tbx2 (T-box 2): (NF stage 29 and 30 to 33/34, RNA in situ) PMID:16477648
- tek (TEK receptor tyrosine kinase): (NF stage 32, RNA in situ) PMID:23873372
- ddx43 (DEAD-box helicase 43): (NF stage 28, RNA in situ) PMID:21089078
- sfrp1 (secreted frizzled-related protein 1): (NF stage 29 and 30, RNA in situ) PMID:15763210; (NF stage 32, RNA in situ) PMID:17112317
- acta4 (actin alpha 4): (NF stage 28, RNA in situ) PMID:26774488
- bmp4 (bone morphogenetic protein 4): (NF stage 25, RNA in situ) PMID:11677055; (NF stage 20 to 21, RNA in situ) PMID:11677055; 2 more
- nek2l (NIMA-related kinase 2 like): (NF stage 33 and 34 to 35/36, RNA in situ) PMID:21282601
- sox17a (SRY-box 17 alpha): (NF stage 32, RNA in situ) PMID:12508233
- spry4 (sprouty RTK signaling antagonist 4): (NF stage 39, RNA in situ) PMID:22275214
- zfp36 (ZFP36 ring finger protein): (NF stage 32, RNA in situ) PMID:26154316
- hoxd1 (homeobox D1): (NF stage 28, RNA in situ) PMID:15763210
- fgfr3 (fibroblast growth factor receptor 3 (achondroplasia, thanatophoric dwarfism)): (NF stage 28, RNA in situ) PMID:19322767
- pax3 (paired box 3): (NF stage 28, RNA in situ) PMID:15763210
- myh6 (myosin, heavy chain 6, cardiac muscle, alpha): (NF stage 37 and 38, RNA in situ) PMID:19769958
- mef2d (myocyte enhancer factor 2D): (NF stage 28, RNA in situ) PMID:15763209; (NF stage 29 and 30, RNA in situ) PMID:15763210
- rasip1 (Ras interacting protein 1): (NF stage 25, RNA in situ) PMID:19272373; (NF stage 28 to 32, RNA in situ) PMID:19272373; 1 more
- srd5a1 (steroid-5-alpha-reductase, alpha polypeptide 1 (3-oxo-5 alpha-steroid delta 4-dehydrogenase alpha 1)): (NF stage 31, RNA in situ) PMID:27373510; (NF stage 41, RNA in situ) PMID:27373510
- tbx5 (T-box 5): (NF stage 19, RNA in situ) PMID:16477648; (NF stage 25 to 26, RNA in situ) PMID:16477648; 4 more
- cfd (complement factor D): (NF stage 32, RNA in situ) PMID:23873372
- rock2 (Rho-associated, coiled-coil containing protein kinase 2): (NF stage 33 and 34 to 35/36, RNA in situ) PMID:21282601; (NF stage 26 to 29/30, RNA in situ) PMID:21282601
- greb1 (growth regulating estrogen receptor binding 1): (NF stage 26 to 29/30, RNA in situ) PMID:21282601; (NF stage 33 and 34 to 35/36, RNA in situ) PMID:21282601
- idh2 (isocitrate dehydrogenase 2 (NADP+), mitochondrial): (NF stage 29 and 30, RNA in situ) PMID:17651506; (NF stage 49 to 55, RNA in situ) PMID:22085734
- shank3 (SH3 and multiple ankyrin repeat domains 3): (NF stage 32, RNA in situ) PMID:21445960
- srd5a2 (steroid 5 alpha-reductase 2): (NF stage 41, RNA in situ) PMID:27373510
- pitx2 (paired like homeodomain 2): (NF stage 28 to 31, RNA in situ) PMID:27593162; (NF stage 28, RNA in situ) PMID:30337486; 2 more
- tal1 (T-cell acute lymphocytic leukemia 1): (NF stage 26 to 35/36, RNA in situ) PMID:23873372
- me2 (malic enzyme 2, NAD(+)-dependent, mitochondrial): (NF stage 49 to 55, RNA in situ) PMID:22085734
- lef1 (lymphoid enhancer binding factor 1): (NF stage 33 and 34, RNA in situ) PMID:19123129
- etv2 (ETS variant transcription factor 2): (NF stage 35 and 36, RNA in situ) PMID:23873372
- aplnr (apelin receptor): (NF stage 28, RNA in situ) PMID:18842812; (NF stage 24, RNA in situ) PMID:18842812; 3 more
- actc1 (actin, alpha, cardiac muscle 1): (NF stage 29 and 30, RNA in situ) PMID:20206618; (NF stage 35 and 36, RNA in situ) PMID:15866160

Structure: cardiovascular system
Anatomical system that has as its parts the heart and blood vessels.
Identifier: XAO:0000100
Parent terms: is a anatomical system
